proteasome-associated autoinflammatory syndrome
Rattus norvegicus, Alliance of Genome Resources disease annotations

An autoinflammatory disease that is characterized by early onset, dermatitis, dysregulation of the immune response and variable features of recurrent fever, joint contractures, lipodystrophy, hepatosplenomegaly, anemia and calcifications.

Identifier: DOID:0060913
Synonyms: proteasome-associated autoinflammatory syndromes; PROTEOSOME-ASSOCIATED AUTOINFLAMMATORY SYNDROME
Parent terms: is a autoinflammatory disease; is a lipodystrophy; is a Hereditary Autoinflammatory Diseases
Child terms with annotated genes: proteasome-associated autoinflammatory syndrome 1 (2); proteosome-associated autoinflammatory syndrome 2 (1); proteosome-associated autoinflammatory syndrome 4 (1); proteosome-associated autoinflammatory syndrome 3 (1); proteosome-associated autoinflammatory syndrome 5 (1)
Evidence codes: IEA electronic annotation

Associated genes (1):
- Psmb9 (proteasome 20S subunit beta 9): implicated via orthology, IEA based on PSMB9 (Hsa)

Further genes annotated to more specific terms (6):
- Psmb4 (proteasome 20S subunit beta 4)
- Psmb8 (proteasome 20S subunit beta 8)
- Pomp (proteasome maturation protein)
- Psmb10 (proteasome 20S subunit beta 10)
- Psmb5 (proteasome 20S subunit beta 5)
- Psmg2 (proteasome assembly chaperone 2)
